Organism: Canis lupus familiaris
Source: Gene Ontology annotations
Aspect: molecular function
Evidence codes: IBA biological aspect of ancestor; IEA electronic annotation

Genes annotated directly (2):
- ITGAV (integrin subunit alpha V): contributes to, IEA
- ERBB3 (erb-b2 receptor tyrosine kinase 3): enables, IBA; IEA

GO term: neuregulin binding
Binding to a neuregulin, a member of the EGF family of growth factors.
Identifier: GO:0038132
Parent terms: is a growth factor binding
